Organism: Homo sapiens
Source: Harmonizome dataset TISSUES Text-mining Tissue Protein Expression Evidence Scores
Set type: tissue
Association: protein-tissue associations from automated text-mining of biomedical literature
Measurement: association by text-mining

Genes (123):
- OLFM2 (olfactomedin 2)
- NCALD (neurocalcin delta)
- GUCY1B2 (guanylate cyclase 1 soluble subunit beta 2 (pseudogene))
- GUCY1A2 (guanylate cyclase 1 soluble subunit alpha 2)
- TMTC1 (transmembrane O-mannosyltransferase targeting cadherins 1)
- GCDH (glutaryl-CoA dehydrogenase)
- GUCY2D (guanylate cyclase 2D, retinal)
- RAX2 (retina and anterior neural fold homeobox 2)
- GAP43 (growth associated protein 43)
- SPG21 (SPG21 abhydrolase domain containing, maspardin)
- LHX2 (LIM homeobox 2)
- GUCY2F (guanylate cyclase 2F, retinal)
- OS9 (OS9 endoplasmic reticulum lectin)
- NOCT (nocturnin)
- OR51E2 (olfactory receptor family 51 subfamily E member 2)
- OLFML3 (olfactomedin like 3)
- GNAQ (G protein subunit alpha q)
- GUCY1A1 (guanylate cyclase 1 soluble subunit alpha 1)
- SLC22A20P (solute carrier family 22 member 20, pseudogene)
- CAPS (calcyphosine)
- GUCY1B1 (guanylate cyclase 1 soluble subunit beta 1)
- ENTPD2 (ectonucleoside triphosphate diphosphohydrolase 2)
- POR (cytochrome p450 oxidoreductase)
- RBP2 (retinol binding protein 2)
- MYOC (myocilin)
- CEBPZ (CCAAT enhancer binding protein zeta)
- CRABP2 (cellular retinoic acid binding protein 2)
- ADCY2 (adenylate cyclase 2)
- CALB2 (calbindin 2)
- NEUROD6 (neuronal differentiation 6)
- PCNA (proliferating cell nuclear antigen)
- NEUROD4 (neuronal differentiation 4)
- ASCL1 (achaete-scute family bHLH transcription factor 1)
- SIAH2 (siah E3 ubiquitin protein ligase 2)
- PAX3 (paired box 3)
- NPR2 (natriuretic peptide receptor 2)
- NPY (neuropeptide Y)
- LCMT2 (leucine carboxyl methyltransferase 2)
- GNRH1 (gonadotropin releasing hormone 1)
- GUCY2C (guanylate cyclase 2C)
- NPR1 (natriuretic peptide receptor 1)
- MIRLET7C (microRNA let-7c)
- NRTN (neurturin)
- OLFM4 (olfactomedin 4)
- NCAM1 (neural cell adhesion molecule 1)
- NEUROD2 (neuronal differentiation 2)
- ALPP (alkaline phosphatase, placental)
- PAX6 (paired box 6)
- TRO (trophinin)
- PLCB2 (phospholipase C beta 2)
- ELAVL3 (ELAV like RNA binding protein 3)
- BDNF (brain derived neurotrophic factor)
- GFAP (glial fibrillary acidic protein)
- STK38 (serine/threonine kinase 38)
- PRDX4 (peroxiredoxin 4)
- PSPN (persephin)
- GALC (galactosylceramidase)
- SUCLG2 (succinate-CoA ligase GDP-forming subunit beta)
- FRY (FRY microtubule binding protein)
- EPHA5 (EPH receptor A5)
- CDKN2C (cyclin dependent kinase inhibitor 2C)
- GDNF (glial cell derived neurotrophic factor)
- ESPN (espin)
- CDKN2D (cyclin dependent kinase inhibitor 2D)
- DNAJC5 (DnaJ heat shock protein family (Hsp40) member C5)
- OLIG2 (oligodendrocyte transcription factor 2)
- OR10T2 (olfactory receptor family 10 subfamily T member 2)
- NEUROD1 (neuronal differentiation 1)
- NGF (nerve growth factor)
- MARCHF7 (membrane associated ring-CH-type finger 7)
- CALM3 (calmodulin 3)
- CALM2 (calmodulin 2)
- CALM1 (calmodulin 1)
- CKMT1B (creatine kinase, mitochondrial 1B)
- FOXJ1 (forkhead box J1)
- RRM2 (ribonucleotide reductase regulatory subunit M2)
- ARTN (artemin)
- DUSP6 (dual specificity phosphatase 6)
- NPPC (natriuretic peptide C)
- EMX2 (empty spiracles homeobox 2)
- OR4F29 (olfactory receptor family 4 subfamily F member 29)
- GNAT3 (G protein subunit alpha transducin 3)
- PPIG (peptidylprolyl isomerase G)
- MYO7A (myosin VIIA)
- AGAP2 (ArfGAP with GTPase domain, ankyrin repeat and PH domain 2)
- TH (tyrosine hydroxylase)
- CRY2 (cryptochrome circadian regulator 2)
- PPIF (peptidylprolyl isomerase F)
- DCLK3 (doublecortin like kinase 3)
- LGALS4 (galectin 4)
- GNAL (G protein subunit alpha L)
- RRM1 (ribonucleotide reductase catalytic subunit M1)
- LGALS1 (galectin 1)
- NPS (neuropeptide S)
- KCNA4 (potassium voltage-gated channel subfamily A member 4)
- NCOR1 (nuclear receptor corepressor 1)
- NEUROG1 (neurogenin 1)
- SHMT1 (serine hydroxymethyltransferase 1)
- DCXR (dicarbonyl and L-xylulose reductase)
- EFNB1 (ephrin B1)
- ALDH1A1 (aldehyde dehydrogenase 1 family member A1)
- HSPA9 (heat shock protein family A (Hsp70) member 9)
- PYY (peptide YY)
- VCP (valosin containing protein)
- NKX2-2 (NK2 homeobox 2)
- FOXG1 (forkhead box G1)
- ENO2 (enolase 2)
- INA (internexin neuronal intermediate filament protein alpha)
- EPHB2 (EPH receptor B2)
- AKR1C3 (aldo-keto reductase family 1 member C3)
- BAG1 (BAG cochaperone 1)
- PLA2G7 (phospholipase A2 group VII)
- CRY1 (cryptochrome circadian regulator 1)
- IARS1 (isoleucyl-tRNA synthetase 1)
- P2RX1 (purinergic receptor P2X 1)
- PRNP (prion protein (Kanno blood group))
- GLUL (glutamate-ammonia ligase)
- CNTN2 (contactin 2)
- LGR5 (leucine rich repeat containing G protein-coupled receptor 5)
- DECR1 (2,4-dienoyl-CoA reductase 1)
- MRPS7 (mitochondrial ribosomal protein S7)
- PTS (6-pyruvoyltetrahydropterin synthase)
- ELAVL1 (ELAV like RNA binding protein 1)

Set: olfactory organ
The specialized structures subserving the function of the sense of smell, including the olfactory region of the nasal mucosa containing the bipolar cells of origin of the olfactory nerves, together with the olfactory glands. (BRENDA Tissue and Enzyme Source Ontology, BTO_0001772)
